docetaxel
Homo sapiens, DrugCentral

Targets (16):
- TUBB6 (tubulin beta 6 class V): inhibitor; mechanism of action; pID50 6.699; tumour-associated antigen
- TUBB2B (tubulin beta 2B class IIb): inhibitor; mechanism of action; pID50 6.699; tumour-associated antigen
- EGFR (epidermal growth factor receptor): inhibitor; pKd 9.086; kinase
- GHRHR (growth hormone releasing hormone receptor): pIC50 9.85; gpcr
- TUBB2A (tubulin beta 2A class IIa): inhibitor; mechanism of action; pID50 6.699; tumour-associated antigen
- TUBB4A (tubulin beta 4A class IVa): inhibitor; mechanism of action; pID50 6.699; tumour-associated antigen
- TUBB1 (tubulin beta 1 class VI): inhibitor; mechanism of action; pID50 6.699; tumour-associated antigen
- ABCC10 (ATP binding cassette subfamily C member 10): transporter
- NOD2 (nucleotide binding oligomerization domain containing 2): pIC50 5.3; cytosolic other
- CYP3A4 (cytochrome P450 family 3 subfamily A member 4): pIC50 5.699; enzyme
- TACR2 (tachykinin receptor 2): pKi 6.283; gpcr
- TUBB3 (tubulin beta 3 class III): inhibitor; mechanism of action; pID50 6.699; tumour-associated antigen
- TUBB8 (tubulin beta 8 class VIII): inhibitor; mechanism of action; pID50 6.699; tumour-associated antigen
- ABCB1 (ATP binding cassette subfamily B member 1): transporter
- TUBB (tubulin beta class I): inhibitor; mechanism of action; pID50 6.699; tumour-associated antigen
- TUBB4B (tubulin beta 4B class IVb): inhibitor; mechanism of action; pID50 6.699; tumour-associated antigen
